Organism: Xenopus laevis
Source: Gene Ontology annotations
Aspect: biological process
Evidence codes: IEA electronic annotation

Genes annotated directly (1):
- spam1.L (sperm adhesion molecule 1 (PH-20 hyaluronidase, zona pellucida binding) L homeolog): acts upstream of or within, IEA

GO term: fusion of sperm to egg plasma membrane involved in single fertilization
The binding and fusion of a sperm, with the plasma membrane of the oocyte as part of the process of single fertilization. In sperm with flagella, binding occurs at the posterior (post-acrosomal) region of the sperm head.
Identifier: GO:0007342
Parent terms: is a cellular process involved in reproduction in multicellular organism; part of single fertilization
